GO0051457 maintenance of protein location in nucleus
Rattus norvegicus, miEAA, miRWalk GO mature

microRNAs (5):
- rno-miR-214-3p
- rno-miR-16-5p
- rno-miR-322-5p
- rno-miR-195-5p
- rno-miR-15b-5p
